Gene set: MP_ABNORMAL_DENDRITE_ARBORIZATION_PATTERN
Species: Mus musculus
Database: MSigDB 2026.2.Mm, Mammalian Phenotype Ontology
Description: any anomaly in the structure of the tree-like branching pattern of the dendritic arbor
Exact source: MP:0021090

Members (10):
Adcy3, Atp9a, Crlf3, Csmd3, Frmd5, Hnrnph2, Inka2, Litchi, Rab10, Setd1a
